positive regulation of cAMP-mediated signaling
Homo sapiens, miEAA, miRPathDB GO Biological process mature

microRNAs (3):
hsa-let-7c-3p hsa-miR-196b-5p hsa-miR-450b-5p
